Organism: Homo sapiens
Source: Enrichr library Rummagene transcription factors
Set type: gene sets mined from supplementary tables of open-access papers
Resource: https://rummagene.com/

Genes (53):
APTX BANF1 CETN2 CIRBP CNBP DAZAP1 DDB1 DDB2 DHX36 HLTF HNRNPAB HSPA9 KLF10 KLF13 KLF16 KLF3 KLF4 KLF5 LIG3 MPG MSH2 MSH3 PARP1 PNKP POLG2
POLR3A POLR3B RAD23B RFC4 RMI1 RPA1 RPA2 RPA3 SP1 SP3 SP4 SUB1 TFAM TFAP2A TIA1 TIAL1 TOP3A TREX1 VEZF1 WDR76 WRN XRCC1 XRCC5 XRCC6 ZBTB7A
ZNF148 ZNF281 ZNF384

Gene set: PMC5916898-41467 2018 4084 MOESM4 ESM.xlsx-SP1 KdApp-Unnamed 0 SP1
Study: PMC5916898
